Organism: Canis lupus familiaris
Source: Gene Ontology annotations
Aspect: molecular function
Evidence codes: IBA biological aspect of ancestor; IEA electronic annotation

Genes annotated directly (1):
- SLC25A1 (solute carrier family 25 member 1): enables, IBA; IEA

GO term: citrate secondary active transmembrane transporter activity
Enables the transfer of citrate from one side of a membrane to the other, up its concentration gradient. The transporter binds the solute and undergoes a series of conformational changes. Transport works equally well in either direction and is driven by a chemiosmotic source of energy. Secondary active transporters include symporters and antiporters.
Identifier: GO:0071913
Synonyms: citrate carrier activity
Parent terms: is a tricarboxylate secondary active transmembrane transporter activity; is a citrate transmembrane transporter activity
